# regulation of AV node cell action potential

Organism: Homo sapiens
Source: Gene Ontology annotations
Aspect: biological process
Evidence codes: IEA electronic annotation; IMP mutant phenotype; ISS sequence or structural similarity

Any process that modulates the frequency, rate or extent of action potential creation, propagation or termination in an atrioventricular node myocyte. This typically occurs via modulation of the activity or expression of voltage-gated ion channels.

Genes annotated directly (3):
- GJA5 (gap junction protein alpha 5): involved in, IMP PMID:22247482; IEA
- RYR2 (ryanodine receptor 2): involved in, IMP PMID:17875969
- CXADR (CXADR cell adhesion molecule): involved in, ISS

Further genes annotated to more specific terms (1):
- MIR208A (microRNA 208a)

Identifier: GO:0098904
Synonyms: regulation of atrioventricular node cardiac muscle cell action potential; regulation of AV node cardiac muscle cell action potential
Parent terms: is a regulation of cell communication; is a regulation of cardiac muscle cell action potential
Regulates: regulates AV node cell action potential
Child terms with annotated genes: regulation of membrane depolarization during AV node cell action potential (1)
